# Combined immunodeficiency due to MALT1 deficiency

Organism: Homo sapiens
Source: Orphanet rare diseases and associated genes

Combined immunodeficiency due to MALT1 deficiency is a rare, genetic form of primary immunodeficiency characterized by growth retardation, early recurrent pulmonary infections leading to bronchiectasis, inflammatory gastrointestinal disease, and other symptoms, such as rash, dermatitis, skin infections.

Associated genes (1):
- MALT1 (MALT1 paracaspase): disease-causing germline mutation(s), PMID:23727036 PMID:24332264

Identifier: ORPHA:397964
Parent terms: is a Rare immune disease with inflammatory bowel disease; is a Combined immunodeficiency with normal Ig and poor specific antibody response
